granulocyte macrophage colony-stimulating factor receptor complex
Canis lupus familiaris, Gene Ontology annotations

The heterodimeric receptor for granulocyte macrophage colony-stimulating factor.

Identifier: GO:0030526
Synonyms: GM-CSF receptor complex; granulocyte macrophage colony stimulating factor receptor complex
Parent terms: is a plasma membrane signaling receptor complex
Aspect: cellular component
Evidence codes: IEA electronic annotation

Genes annotated directly (3):
- CSF2 (colony stimulating factor 2): part of, IEA
- CSF2RB (colony stimulating factor 2 receptor subunit beta): part of, IEA
- JAK2 (Janus kinase 2): part of, IEA
